Organism: Homo sapiens
Source: HGNC gene groups

Members (2):
- CSTA (cystatin A)
- CSTB (cystatin B)

Gene group: Cystatins, type 1 (CST)
Identifier: HGNC group 966
Parent terms: subgroup of Cystatin superfamily
